Organism: Sus scrofa
Source: Gene Ontology annotations
Aspect: biological process
Evidence codes: IBA biological aspect of ancestor; IEA electronic annotation; ISS sequence or structural similarity

Genes annotated directly (1):
- CCL3L1 (chemokine (C-C motif) ligand 3-like 1): involved in, ISS

Genes annotated directly: involved in, IEA (40):
- ATP2A1 (ATPase sarcoplasmic/endoplasmic reticulum Ca2+ transporting 1)
- ATP2A2 (ATPase sarcoplasmic/endoplasmic reticulum Ca2+ transporting 2)
- ATP2A3 (ATPase sarcoplasmic/endoplasmic reticulum Ca2+ transporting 3)
- ATP2B1 (ATPase plasma membrane Ca2+ transporting 1)
- ATP2B2 (ATPase plasma membrane Ca2+ transporting 2)
- ATP2C1 (ATPase secretory pathway Ca2+ transporting 1)
- ATP2C2 (ATPase secretory pathway Ca2+ transporting 2)
- CACNA1S
- CACNA2D1
- CACNG1
- CACNG2
- CACNG3
- CACNG4
- CACNG5
- CACNG6
- CACNG7
- CACNG8
- CALCRL (calcitonin receptor like receptor)
- CCR1 (C-C motif chemokine receptor 1)
- CNGA1 (cyclic nucleotide gated channel subunit alpha 1)
- CNGA2 (cyclic nucleotide gated channel subunit alpha 2)
- CNGA3 (cyclic nucleotide gated channel subunit alpha 3)
- CNGB1 (cyclic nucleotide gated channel subunit beta 1)
- CNGB3 (cyclic nucleotide gated channel subunit beta 3)
- GHITM (growth hormone inducible transmembrane protein)
- ITPR1 (inositol 1,4,5-trisphosphate receptor type 1)
- ITPR2 (inositol 1,4,5-trisphosphate receptor type 2)
- ITPR3 (inositol 1,4,5-trisphosphate receptor type 3)
- LETM1 (leucine zipper and EF-hand containing transmembrane protein 1)
- PANX1 (pannexin 1)
- RAMP1 (receptor activity modifying protein 1)
- RYR1 (ryanodine receptor 1)
- RYR2 (ryanodine receptor 2)
- RYR3 (ryanodine receptor 3)
- SLC24A1 (solute carrier family 24 member 1)
- SLC8A1 (solute carrier family 8 member A1)
- SLC8A2 (solute carrier family 8 member A2)
- SLC8A3 (solute carrier family 8 member A3)
- TMEM165 (transmembrane protein 165)
- TRPV5 (transient receptor potential cation channel subfamily V member 5)

Genes annotated directly: involved in, IBA (26):
CHRNA5 CHRNA10 CHRNA6 CACNB1 TRPM3 CHRNG LOC100156142 LOC100512810 TRPM6 CHRNB2 CHRNA1 CHRNA3 HTR3C CHRNB1 CHRNB3 CHRNA2 CHRND DDX23 CHRNA9 A0A287A3M1 HTR3A HTR3B TRPM1 CHRNA7 CHRNA4
TRPM7

Genes annotated directly: involved in, IBA; IEA (4):
- PKD1 (polycystin 1, transient receptor potential channel interacting)
- CATSPER1 (cation channel sperm associated 1)
- RAMP2 (receptor activity modifying protein 2)
- RAMP3 (receptor activity modifying protein 3)

Further genes annotated to more specific terms (132):
ATP2B3, TMBIM4, PLCG2, LCK, GRIN1, TRPM8, TRPC4, VDAC1, PLCH1, F2R, CACHD1, PANX3, CACNA1G, AFG3L2, SLC24A3, ORAI1, CACNA1E, CALHM1, WNT3A, MICU1, CATSPER3, TMC1, STIMATE, ORAI3, TRPV3,
CRACR2A, EDNRA, CACNA1A, GRIN2B, STIM2, GRIN3B, F1SUY7, TMBIM1, HTR2B, CACNA1I, CHERP, CACNA2D4, TMBIM6, P2RX5, P2RX1, A0A8W4FKB8, GRINA, SLC24A4, TRPC3, MCUB, GP1BB, PTPRC, TRPV2, PSEN1, HTR2C,
TRPC7, CACNA1H, PLCE1, TRPC6, SLC24A2, PLCB3, CALHM2, TRPC5, SLC24A5, CATSPER2, GRIN2C, CACNA1D, TRPM2, PLCH2, HTR2A, TRPV4, TMEM38A, MICU3, MAIP1, STIM1, SLC25A23, P2RX4, CACNA2D3, EDNRB, MCU,
GRIN3A, PKD2, P2RX2, CACNA2D2, I3LSU6, SLC35G1, TRDN, TMEM38B, TMC2, CACNB2, CACNA1B, ERO1A, SCN11A, CACNB4, PLCG1, TRPA1, PLCL2, IBTK, P2RX3, SRL, EDN1, TRPV1, SEC61A1, MS4A1, MICU2,
TMCO1, CACNA1F, SLC8B1, SELENON, SMDT1, GRIN2D, TPCN2, PKD2L1, CACNA1C, F1STT1, GAS6, FAIM2, GRIN2A, PKD2L2, CACNB3, OPRM1, ORAI2, GP5, TRPC1, GP9, PLCB2, LETM2, PLCL1, P2RX7, ITGAV,
CRACR2B, P2RX6, TRPM4, MCUR1, TMEM37, ATP2B4, CCL19

GO term: calcium ion transport
The directed movement of calcium (Ca) ions into, out of or within a cell, or between cells, by means of some agent such as a transporter or pore.
Identifier: GO:0006816
Synonyms: calcium transport
Parent terms: is a metal ion transport
Child terms with annotated genes: store-operated calcium entry (10); Golgi calcium ion transport (1); sarcoplasmic reticulum calcium ion transport (8); calcium ion import (22); calcium ion transmembrane transport (165); calcium ion export (1); calcium ion import into cytosol (12)
